TG(16:1(9Z)/20:4(8Z,11Z,14Z,17Z)/22:5(7Z,10Z,13Z,16Z,19Z))
Homo sapiens, Harmonizome dataset HMDB Metabolites of Enzymes

Link: http://www.hmdb.ca/metabolites/HMDB48982
Set type: metabolite
Association: protein-metabolite associations by manual literature curation
Measurement: association by literature curation

Genes (34):
- APOA1 (apolipoprotein A1)
- APOA4 (apolipoprotein A4)
- APOA5 (apolipoprotein A5)
- APOB (apolipoprotein B)
- APOC3 (apolipoprotein C3)
- APOE (apolipoprotein E)
- CD36 (CD36 molecule (CD36 blood group))
- CEL (carboxyl ester lipase)
- CES1 (carboxylesterase 1)
- CETP (cholesteryl ester transfer protein)
- CPT1A (carnitine palmitoyltransferase 1A)
- CPT1B (carnitine palmitoyltransferase 1B)
- CPT2 (carnitine palmitoyltransferase 2)
- DGAT1 (diacylglycerol O-acyltransferase 1)
- DGAT2 (diacylglycerol O-acyltransferase 2)
- LIPA (lipase A, lysosomal acid type)
- LIPC (lipase C, hepatic type)
- LIPE (lipase E, hormone sensitive type)
- LIPF (lipase F, gastric type)
- LIPG (lipase G, endothelial type)
- LPL (lipoprotein lipase)
- MGLL (monoglyceride lipase)
- MOGAT1 (monoacylglycerol O-acyltransferase 1)
- MOGAT2 (monoacylglycerol O-acyltransferase 2)
- MOGAT3 (monoacylglycerol O-acyltransferase 3)
- MTTP (microsomal triglyceride transfer protein)
- P4HB (prolyl 4-hydroxylase subunit beta)
- PLB1 (phospholipase B1)
- PNLIP (pancreatic lipase)
- PNLIPRP1 (pancreatic lipase related protein 1)
- PNLIPRP2 (pancreatic lipase related protein 2 (gene/pseudogene))
- PNPLA3 (patatin like domain 3, 1-acylglycerol-3-phosphate O-acyltransferase)
- PNPLA4 (patatin like domain 4, phospholipase and triacylglycerol lipase)
- SLC27A1 (solute carrier family 27 member 1)
